# Lymph node_CT1_Tingible Body Macrophage

Organism: Homo sapiens
Source: Harmonizome dataset HuBMAP ASCT+B Annotations
Set type: cell type
Association: gene-cell type associations from curated genetic association studies
Measurement: association by various assays and literature curation

Genes (7):
- SPARC (secreted protein acidic and cysteine rich)
- ITGAX (integrin subunit alpha X)
- CD68 (CD68 molecule)
- SIGLEC1 (sialic acid binding Ig like lectin 1)
- CD4 (CD4 molecule)
- HLA-DRA (major histocompatibility complex, class II, DR alpha)
- CD14 (CD14 molecule)

Link: http://purl.obolibrary.org/obo/CL_0000888
